Malignant Neoplasms (part 1 of 3)
Homo sapiens, DisGeNET, all sources

UMLS: C0006826
Class: Neoplastic Process

Score 0.3 or more (128):
- BRCA1 (BRCA1 DNA repair associated)
- CDKN2A (cyclin dependent kinase inhibitor 2A)
- CSF1R (colony stimulating factor 1 receptor)
- KRAS (KRas proto-oncogene, GTPase)
- MYC (MYC proto-oncogene, bHLH transcription factor)
- KDM6A (lysine demethylase 6A)
- NAT1 (N-acetyltransferase 1)
- AHR (aryl hydrocarbon receptor)
- AKT1 (AKT serine/threonine kinase 1)
- AKT2 (AKT serine/threonine kinase 2)
- APC (APC regulator of Wnt signaling pathway)
- ATM (ATM serine/threonine kinase)
- ATR (ATR checkpoint kinase)
- CCND1 (cyclin D1)
- BLM (BLM RecQ like helicase)
- BRAF (B-Raf proto-oncogene, serine/threonine kinase)
- CAT (catalase)
- CCND2 (cyclin D2)
- CCND3 (cyclin D3)
- CCNE1 (cyclin E1)
- CDK4 (cyclin dependent kinase 4)
- CDK6 (cyclin dependent kinase 6)
- CDKN1A (cyclin dependent kinase inhibitor 1A)
- CDKN1B (cyclin dependent kinase inhibitor 1B)
- CDKN2B (cyclin dependent kinase inhibitor 2B)
- CDKN2C (cyclin dependent kinase inhibitor 2C)
- CTNNB1 (catenin beta 1)
- CUX1 (cut like homeobox 1)
- NQO1 (NAD(P)H quinone dehydrogenase 1)
- DPYD (dihydropyrimidine dehydrogenase)
- E2F1 (E2F transcription factor 1)
- EGFR (epidermal growth factor receptor)
- EPHA2 (EPH receptor A2)
- EPHA3 (EPH receptor A3)
- ERBB2 (erb-b2 receptor tyrosine kinase 2)
- ERBB3 (erb-b2 receptor tyrosine kinase 3)
- ERCC1 (ERCC excision repair 1, endonuclease non-catalytic subunit)
- ESR1 (estrogen receptor 1)
- FASN (fatty acid synthase)
- FGFR1 (fibroblast growth factor receptor 1)
- MTOR (mechanistic target of rapamycin kinase)
- G6PD (glucose-6-phosphate dehydrogenase)
- GNAS (GNAS complex locus)
- GPX3 (glutathione peroxidase 3)
- GSTT1 (glutathione S-transferase theta 1)
- HRAS (HRas proto-oncogene, GTPase)
- HSF1 (heat shock transcription factor 1)
- ID1 (inhibitor of DNA binding 1)
- IL1B (interleukin 1 beta)
- IL2 (interleukin 2)
- IL18 (interleukin 18)
- KDR (kinase insert domain receptor)
- KIT (KIT proto-oncogene, receptor tyrosine kinase)
- LCN2 (lipocalin 2)
- MDM2 (MDM2 proto-oncogene)
- MET (MET proto-oncogene, receptor tyrosine kinase)
- MRE11 (MRE11 double strand break repair nuclease)
- MSH3 (mutS homolog 3)
- NOS3 (nitric oxide synthase 3)
- NOTCH1 (notch receptor 1)
- NRAS (NRAS proto-oncogene, GTPase)
- ABCB1 (ATP binding cassette subfamily B member 1)
- PIK3CA (phosphatidylinositol-4,5-bisphosphate 3-kinase catalytic subunit alpha)
- PIK3R1 (phosphoinositide-3-kinase regulatory subunit 1)
- PPARA (peroxisome proliferator activated receptor alpha)
- MAP2K1 (mitogen-activated protein kinase kinase 1)
- PTEN (phosphatase and tensin homolog)
- PTGS2 (prostaglandin-endoperoxide synthase 2)
- RET (ret proto-oncogene)
- SKP2 (S-phase kinase associated protein 2)
- SLC5A5 (solute carrier family 5 member 5)
- SOD2 (superoxide dismutase 2)
- SST (somatostatin)
- AURKA (aurora kinase A)
- STK11 (serine/threonine kinase 11)
- TERT (telomerase reverse transcriptase)
- TOP1 (DNA topoisomerase I)
- TP53 (tumor protein p53)
- TPMT (thiopurine S-methyltransferase)
- VDR (vitamin D receptor)
- VEGFA (vascular endothelial growth factor A)
- VHL (von Hippel-Lindau tumor suppressor)
- TRPV1 (transient receptor potential cation channel subfamily V member 1)
- WRN (WRN RecQ like helicase)
- YY1 (YY1 transcription factor)
- HMGA2 (high mobility group AT-hook 2)
- ARID1A (AT-rich interaction domain 1A)
- BAP1 (BRCA1 associated deubiquitinase 1)
- TNFRSF10A (TNF receptor superfamily member 10a)
- GPR55 (G protein-coupled receptor 55)
- APOBEC3B (apolipoprotein B mRNA editing enzyme catalytic subunit 3B)
- MSLN (mesothelin)
- DLC1 (DLC1 Rho GTPase activating protein)
- NT5C2 (5'-nucleotidase, cytosolic II)
- DICER1 (dicer 1, ribonuclease III)
- SF3B1 (splicing factor 3b subunit 1)
- SETD2 (SET domain containing 2, histone lysine methyltransferase)
- CD274 (CD274 molecule)
- UGT1A1 (UDP glucuronosyltransferase family 1 member A1)
- AKR1B10 (aldo-keto reductase family 1 member B10)
- LIN28A (lin-28 RNA binding posttranscriptional regulator A)
- APOBEC3A (apolipoprotein B mRNA editing enzyme catalytic subunit 3A)
- LIN28B (lin-28 RNA binding posttranscriptional regulator B)
- GSTO1 (glutathione S-transferase omega 1)
- KCNH2 (potassium voltage-gated channel subfamily H member 2)
- PLAUR (plasminogen activator, urokinase receptor)
- SRF (serum response factor)
- OCLN (occludin)
- ATF2 (activating transcription factor 2)
- PDIA3 (protein disulfide isomerase family A member 3)
- MYOD1 (myogenic differentiation 1)
- SUZ12 (SUZ12 polycomb repressive complex 2 subunit)
- NACC1 (nucleus accumbens associated 1)
- MIR129-2 (microRNA 129-2)
- ENOX2 (ecto-NOX disulfide-thiol exchanger 2)
- GLP1R (glucagon like peptide 1 receptor)
- CITED2 (Cbp/p300 interacting transactivator with ED-rich tail 2)
- BIRC6 (baculoviral IAP repeat containing 6)
- CAPN1 (calpain 1)
- LTF (lactotransferrin)
- CRLF2 (cytokine receptor like factor 2)
- ARHGAP45 (Rho GTPase activating protein 45)
- SNORD50A (small nucleolar RNA, C/D box 50A)
- SNORD50B (small nucleolar RNA, C/D box 50B)
- DNAJC10 (DnaJ heat shock protein family (Hsp40) member C10)
- WDR74 (WD repeat domain 74)
- PLEKHS1 (pleckstrin homology domain containing S1)
- DCUN1D3 (defective in cullin neddylation 1 domain containing 3)

Score 0.1 to 0.3 (1602):
ASIP, PHB1, TCF7L2, DEK, FTO, CDKN2B-AS1, TRPV6, SUGP1, RCAN1, PLCG1, FBN2, PIP, TNFAIP3, FADS1, ZFHX3, FADS2, CERT1, SMARCAL1, LIPC, BAZ1B, ZNF652, SIK3, GRHL1, ABAT, ATP2B1,
CELSR2, KCNE1, PPL, PIP5K1B, ALDH1A2, POLK, MAML3, NAT2, ABL1, ABO, ACACA, ACLY, ACP3, ACTB, ACTN4, ADA, ADAM10, ADAR, ADH1B, ADH1C, ADM, PARP1, ADRA1A, ADRA2B, ADRB2,
AFP, AGER, JAG1, AGT, AGTR1, NR0B1, ALB, ALCAM, ALDH1A1, ALDH2, ALDH1A3, AKR1B1, ALK, ALOX5, ALOX15, ALPI, ALPP, AMH, ANGPT2, ANPEP, ANXA1, ANXA2, ANXA5, ANXA6, ANXA7,
APEX1, BIRC2, BIRC3, XIAP, BIRC5, APOA1, APOE, APP, APRT, KLK3, FAS, FASLG, AQP5, AR, AREG, ARG1, ARR3, ARSA, STS, ASAH1, ASS1, ATF3, ATF4, ATRX, AVP,
AXL, B2M, BACH1, BAG1, BARD1, BAX, BCL2, BCL2A1, BCL3, BCL6, BCL9, BCR, BDNF, BGN, CEACAM1, PRDM1, BMI1, BMP2, BMP4, BNIP3, BRCA2, BRS3, BSG, KLF5, BTK,
BUB1, BUB1B, TSPO, C1QBP, CA2, CA9, DDR1, CALCA, CALM1, CALM2, CALM3, CALR, CASP1, CASP3, CASP7, CASP8, CASP9, CASR, CAV1, RUNX2, RUNX1, RUNX3, CCK, CCKBR, CCNB1,
CD1D, CD19, MS4A1, CD22, CD27, CD28, CD80, TNFRSF8, CD34, CD36, CD38, ENTPD1, CD40, CD40LG, CD44, CD47, CD63, CD70, CD74, CD151, CDA, CDK1, CDC20, CDC25C, CDC42,
CDH1, CDH13, CDK2, CDK5, CDK7, CDK8, CDK9, CDKN1C, CDKN3, CDO1, CDX2, CEACAM5, CEBPA, CEBPB, CEBPD, CFL1, CFTR, CEACAM3, CEACAM7, CHEK1, CHGA, CHI3L1, CHKA, CHUK, CISH,
CKS1B, CLU, CMA1, CCR5, CCR7, ABCC2, COL2A1, COL11A2, COMT, KLF6, MAP3K8, COX8A, CLDN4, CLDN3, CLDN7, CPOX, CREB1, CREBBP, CRK, CRP, CRYZ, MAPK14, CSF1, CSF2, CSF3,
VCAN, CSPG4, CST3, CTAG1B, CCN2, CTLA4, CTNND1, CTSB, CTSD, CTSL, CTSS, CX3CR1, CXADR, CYLD, CYP1A1, CYP1A2, CYP1B1, CYP2A6, CYP2B6, CYP2C9, CYP2D6, CYP2E1, CYP3A4, CYP3A5, CYP17A1,
CYP19A1, CYP24A1, CYP27B1, DAP, DAPK1, DAZL, DCC, DCN, ACE, GADD45A, DDIT3, DDX3X, DDX5, DECR1, TIMM8A, DHFR, DHODH, DKC1, DMBT1, SARDH, DNMT1, DNMT3A, DNMT3B, DPP4, ATN1,
DUSP1, DUSP2, TYMP, ECM1, EDN1, EDNRA, EGF, EGR1, EIF4A1, EIF4A2, EIF4E, EIF4EBP1, EIF4G1, EIF4G2, EIF5A, ELAVL2, ELAVL1, ELK3, CTTN, ENG, ENO1, EP300, EPAS1, EPHA1, EPHB2,
EPHB4, EPHX1, EPO, EPOR, ERBB4, ERCC2, ERCC4, ERCC5, ERG, ERN1, ESR2, ESRRB, ETS1, ETV1, ETV4, ETV6, MECOM, EWSR1, EZH2, F2, F2R, F2RL1, F3, F5, F9,
FABP5, FANCD2, PTK2B, FAP, FAT1, FCGR3A, FCGR3B, FEN1, FGF1, FGF2, FGF7, FGFR3, FGFR2, FGFR4, FH, FHIT, FKBP4, FKBP5, FOXC1, FOXC2, FOXM1, FOXO1, FOXO3, FLI1, FLNA,
FLOT2, FLT1, FLT3, FLT4, FN1, FOLH1, FOLR1, FOLR2, FOS, FOSB, FRA16D, FSHR, NR5A2, GAST, FUS, FUT4, XRCC6, GABPA, GAPDH, GAS6, GATA2, GATA3, GATA6, GCG, GCKR,
GDNF, GEM, GFAP, GH1, GHR, GHRH, GHSR, GJA1, GPC3, GLB1, GLI1, GLI2, GLO1, GLS, GNRH1, SFN, GPI, CXCR3, GPER1, GPR42, GPT, GPX1, GPX4, GRB2, GRN,
NR3C1, CXCL1, GRP, GRPR, GSK3B, GSN, GSTM1, GSTM2, GSTM3, GSTP1, MSH6, GTF2H1, GUCY2C, GZMB, H2AX, HDAC1, HDGF, HFE, HGF, NRG1, HIC1, HIF1A, HK1, HK2, HLA-A,
HLA-C, HLA-DOA, HLA-DRB1, HLA-G, HMGB1, HMGA1, HMMR, HMOX1, NR4A1, FOXA1, FOXA2, HNF4A, HNRNPA1, HNRNPK, HOXA9, HOXA11, HOXB7, HP, HPGD, HPRT1, AGFG1, PRMT1, HSPA1A, HSPA1B, HSPA4,
HSPA5, HSPA9, HSPB1, HSPB2, HSP90AA1, HSPD1, HSPG2, HTC2, TNC, IAPP, ICAM1, IDH1, IDH2, IDUA, IFI27, IFNA1, IFNA13, IFNB1, IFNG, IGF1, IGF1R, IGF2, IGF2R, IGFBP2, IGFBP3,
IGFBP7, CCN1, IGH, IKBKB, IL1A, IL1RN, IL2RA, IL4, IL4R, IL6, IL6ST, IL7, CXCL8, CXCR2, IL10, IL11, IL13, IL13RA2, IL15, IL16, TNFRSF9, IL17A, ILK, IDO1, ING1,
CXCL10, INSR, IRF4, IRS1, ISG20, ITGA5, ITGAV, ITGB1, ITGB3, ITGB4, ITPK1, JAK1, JAK2, JAK3, JUN, JUNB, JUND, CD82, KCNH1, KIR3DL1, KISS1, KLK1, KIF22, KPNA2, KRT19,
L1CAM, LAG3, RPSA, STMN1, LASP1, LCK, LDHA, LEP, LEPR, LGALS1, LGALS3, LGALS3BP, LGALS7, LGALS9, LIF, LIG4, LMNA, LMO2, LOX, LOXL2, LPA, LRP1, LRP6, TACSTD2, EPCAM,
MARCKS, MAD2L1, SMAD2, SMAD3, SMAD4, SMAD7, MAGEA1, MAGEA3, MAL, MBL2, MC1R, MCAM, MCL1, MCM7, CD46, MDK, MDM4, MECP2, MEN1, MFAP1, KITLG, MGMT, CD99, MITF, MKI67,
MLH1, KMT2A, MME, MMP1, MMP2, MMP3, MMP7, MMP8, MMP9, MMP11, MMP13, MMP14, CD200, MPO, MPZ, MRC1, ABCC1, MSH2, MSI1, MSMB, MST1, MST1R, MT1E, MTAP, MT-CO1,
MT-CO2, NUDT1, MTHFR, MTTP, MUC1, MUC2, MUC4, MUC5AC, MMUT, MUTYH, MXI1, MYB, MYBL2, MYCN, MYD88, CEACAM6, NBN, NCAM1, NUCLEOLIN, NEDD8, NEDD9, NEK2, NEU1, NEUROD1, NF1,
NF2, NFE2L2, NFKB1, NFKB2, NGF, NGFR, NHS, GNE, NME1, NNMT, NOS1, NOS2, NPY, NOTCH2, NOTCH3, NPC1, NPM1, YBX1, NT5E, NTRK1, NTRK2, ROR1, NTS, NTSR1, NUP98,
ODC1, OGG1, TNFRSF11B, OSM, P2RX5, P2RX7, P4HB, PEBP1, PAEP, PRDX1, SERPINE1, SERPINB2, PAK1, REG3A, PRKN, PAWR, PAX2, PAX3, PAX5, PCNA, CDK16, PDCD1, PDGFRA, PDGFRB, PDK1,
PDPK1, PECAM1, SERPINF1, PFKFB3, PFKFB4, PGAM1, PGF, PGR, SERPINA1, PIK3CB, PIM1, PIK3CD, PIK3CG, PIN1, PITX2, PKM, PLA2G1B, PLAG1, PLAU, PLG, PLK1, PMAIP1, PML, PMP22, PMS2,
PODXL, POLD1, POLE, PON1, POU5F1, PPARD, PPARG, PPIA, PTPA, PRKAA1, PRKAA2, PRKAB1, PRKAR1A, PRKCA, PRKCB, PRKD1, PRKDC, MAPK1, MAPK3, MAPK7, MAPK8, MAP2K7, EIF2AK2, PRL, PRNP,
PROS1, PROX1, KLK7, KLK6, HTRA1, PSG2, PSMB9, PSMD2, PSMD9, PSMD10, PTBP1, TAS2R38, PTCH1, PTH, PTGS1, PTHLH, PTK2, PTK6, PTK7, PTN, PTPN1, PTPN6, PTPN11, PTPRC, PTX3,
PVR, PVT1, PXN, RAB5A, RAC1, RAD51, RAD51C, MOK, RAD52, RAF1, RAP1A, RARA, RARB, RARRES2, PLAAT4, RASA1, RASGRF1, RB1, RBM3, OPN1LW, RECQL, REG1A, RELA, REN, REST,
RMRP, RNASE3, RNASEL, BRD2, ROCK1, ROS1, RPE65, RPL17, RPS6KA3, RPS6KB1, RPS27, RRAS, RRM1, RRM2, S100A1, S100A4, S100A6, S100A8, S100A9, S100B, SATB1, SCD, CCL2, CCL5, CCL18,
CCL20, CCL21, CXCL5, SDC1, SDCBP, CXCL12, SDHB, SDHD, SELE, SELP, MAP2K4, SET, SFRP1, SFRP4, SRSF1, SGK1, SHMT2, ST6GAL1, PMEL, SIX1, SLC1A5, SLC2A1, SLC9A1, SLC16A1, SLC22A3,
SNAI2, SMARCA1, SMARCA2, HLTF, SMARCA4, SMARCB1, SNAI1, SNCA, SNCG, FSCN1, SOAT1, SOD1, SOS1, SOX2, SOX4, SOX9, SP1, SPARC, SPG7, SPINK1, SPINT1, SPP1, SRC, SRY, TRIM21,
SSTR4, SSX2, ST14, STAT1, STAT3, STAT5A, STAT5B, STC1, SULT1E1, STIM1, SULT1A1, SYK, SYT1, TAC1, ADAM17, TACR1, TAGLN, MAP3K7, TAL1, TAT, TBX1, TAFAZZIN, TCF4, TBX3, HNF1A,
HNF1B, ZEB1, TRBV20OR9-2, TDO2, PRDX2, TEK, TERC, TERF2, TFAM, TFAP2A, NR2F2, TFE3, TFF1, TFF3, TFPI, TFRC, TG, TGFA, TGFB1, TGFBI, TGFBR1, TGFBR2, TGM2, THBD, THBS1,
THY1, TIAM1, TIMP1, TIMP2, TIMP3, NKX2-1, TK1, TKT, TLR2, TLR3, TLR4, TMPRSS2, TNF, TNFRSF1A, TNFRSF1B, TOP2A, TP53BP1, TP73, TPD52, TPM3, TPT1, NR2C2, HSP90B1, TRAF6, HSP90B2P,
TRPM2, TSC1, TSC2, TSG101, TSHR, TTK, TWIST1, TNFRSF4, TXN, TXNRD1, TYMS, TYRO3, UBE2I, UBE3A, UCHL1, UCP2, UGCG, UGT1A, NR1H2, UVRAG, VAV1, VCP, VDAC1, VEGFC, EZR,
VIM, VIP, VWF, WEE1, WNT1, WNT2, WNT5A, WT1, XBP1, XIST, XPC, XPO1, XRCC1, XRCC3, XRCC5, YWHAZ, ZFP36, ZFX, SLC30A3, PRDM2, PAX8, CXCR4, USP7, TFEB, AIMP2,
TFPI2, TUSC3, PSCA, CCDC6, ADAM12, RASSF7, FOSL1, KMT2D, TCL1A, SLC7A5, MIA, MLRL, NCOA3, TAM, USP9X, TKTL1, AXIN2, CDC7, FZD4, FZD7, H4C4, SPOP, NR0B2, RECK, CUL4B,
CUL4A, PPM1D, LGR5, BHLHE40, TNFSF11, TP63, AKR1C3, NCOA1, NUMB, SOCS1, DYNLL1, TNKS, EIF3A, BECN1, PEA15, ABCC3, MBTPS1, RIPK1, TNFSF13, TNFSF10, TNFSF9, ADAM9, TNFRSF6B, TNFRSF11A, TNFRSF10B,
IL18R1, BANF1, INPP4B, IQGAP1, NRP2, NRP1, CFLAR, CCN4, HDAC3, PROM1, KAT2B, NR1I2, PER2, ARHGEF7, SPHK1, SQSTM1, ZPR1, BCL10, MBD2, HSPB3, F2RL3, SOCS3, SPAG9, GPRC5A, PRC1,
CLDN1, DIRAS3, MTA1, LATS1, SLC16A4, SLC16A3, NEURL1, EXO1, EBAG9, LPAR2, ARHGEF2, DCLK1, AURKB, PTTG1, IL32, MSC, PDLIM7, PIWIL1, KLF4, CD163, SLIT2, PPIG, LONP1, KL, NHERF1,
ADIPOQ, COX5A, RECQL4, GRAP2, NTN1, ABCG2, GDF15, TBPL1, NPEPPS, BAG3, PTGES, CXCL14, BCAR1, CLOCK, AKAP12, KLK4, TCL1B, ISG15, SEC14L5, SART3, HDAC9, KMT2B, PCLAF, MTSS1, KEAP1,
SPATA2, MELK, ZEB2, GAB2, MVP, FGF19, NR1I3, KCNE2, SCO2, AKT3, HDAC6, BCL2L11, CHAF1A, ABCB6, UST, RAD50, KIF20A, LRPPRC, TRAP1, NAMPT, EBI3, TRIM28, TRIM13, CDK2AP2, LILRB2,
PAK4, IKZF1, AKR1A1, SEMA3A, TUBB3, NDRG1, RACK1, NDC80, YAP1, PRMT5, CFDP1, GPNMB, TACC3, MERTK, CLEC10A, SEMA4D, CIB2, CIB1, KAT5, ATG7, ZNRD2, AGR2, MRPL28, AHSA1, PDLIM5,
TXNIP, PDPN, POSTN, IGF2BP1, IGF2BP3, SPINT2, KHDRBS1, CXCR6, CTCF, DCTN6, TNFSF13B, PLK4, PLAC1, NES, KDM5B, SEPTIN9, PPP1R13L, HPSE, LILRB1, SMR3B, PPARGC1A, MALT1, GADD45G, SUB1, SPIN1,
RALBP1, STIP1, CKAP4, COPS5, IL24, UBE2C, RPP14, PTP4A3, FSTL1, PSIP1, RASSF1, WIF1, CHEK2, KLF8, MGLL, CRIPTOP6, ZHX2, KLRK1, MMRN1, SIRT2, DKK1, TPX2, KDM1A, KDM6B, CIC,
TBC1D9, SULF1, SATB2, USP22, SIRT3, SIRT1, ANGPTL2, BRD4, CBX7, SRRM2, PRAME, LPAR3, SMUG1, AMACR, NUP62, SNHG1, TRIM29, SLC7A11, SH3BP4, CADM1, TNFAIP8, KLK5, PRDX5, RNF19A, WWTR1,
SAMHD1, LRIG1, POLDIP2, NOC2L, PHGDH, GNL3, ACAD8, LAT, FOXP1, BBC3, DKK3, AGO2, IL37, PDCD4, RBMS3, HPGDS, RABGEF1, TMEM97, MCAT, SGSM3, EML4, TRBVA, TRBV27, TRBC2, REM1,
LAMTOR2, RGCC, MCTS1, NOB1, HIPK2, ATAD2, NXT1, PYCARD, TBK1, UHRF1, UBN1, EEF2K, RMC1, PSAT1, RRM2B, NOX4, DELEC1, IL22, GEMIN4, PCA3, ASAP1, F11R, TRAT1, FOXP3, TMED7,
ADIPOR1, RMDN1, ANGPTL4, ING4, LINC00328, DCTN4, LEF1, HSPA14, PLCE1, GOLM1, TLR7, TNFRSF12A, ZBTB7A, DCDC2, SIRT7, SIRT6, IL23A, GDE1, TRIM33, SF3B6, WWOX, RTEL1, CDK12, IL17D, SMIM11,
TLR9, TERF2IP, SEMA5B, KRT20, DLL4, UGT1A7, XAF1, TET2, RNF43, PINX1, TUG1, ANO1, PIWIL2, CEP55, RMDN3, PBRM1, IMP3, ZNF654, FBXW7, LAPTM4B, IMPACT, MEG3, ZCCHC8, NLRP2, CHFR,
KDM3A, PAG1, HDAC8, PBK, ACSS2, MYDGF, TRPV5, DIABLO, TMPRSS4, MUC13, RETN, SLC2A4RG, PNO1, CHPT1, SLC12A9, ACKR3, PDXP, PCBP4, RAB25, CD248, SALL4, CEMIP, DANCR, AICDA, NDRG2,
MIB1, MARCHF4, MRTFA, CIP2A, ANKRD36B, TRIB3, HAMP, KMT2C, IL21, LGR6, GAS5, GOLPH3, SLC39A8, SOX17, GORASP1, SMURF2, SMYD3, CDCP1, PINK1, MARCKSL1, WNK1, GGCT, TRPM8, FSD1, CDC73,
SLC52A2, MUL1, ROGDI, MCPH1, VTCN1, PALB2, MCTP1, NANOG, DHDDS, WLS, ASRGL1, TET1, PPP1R2C, PDCD1LG2, CD276, COL18A1, CLPTM1L, TMX1, MAGED4B, ARHGAP24, SESN2, FSD1L, REG4, MAGT1, TCHP,
MAK16, GLYR1, AFAP1-AS1, HAVCR2, ORAI1, WNT3A, IL33, SLFN11, MTDH, DNER, EGFEM1P, MUC16, PRRT2, CYTOR, IL17F, AZIN2, NLRP3, CYGB, CGAS, C8orf34, ANIB1, LRG1, MRGPRX3, MRGPRX4, LRRK2,
RBM45, ADAD1, SLCO6A1, GPR151, CKS1BP7, CTCFL, PIWIL4, PWAR1, CNIH3, IL23R, PDIK1L, PLB1, CBLL2, OXER1, DDX53, ASXL1, ZEB1-AS1, THSD7A, GPRC6A, CTAG1A, IL27, CASC2, NUTM1, MRGPRX1, COPD,
NEAT1, HNF1A-AS1, LYPD5, KIAA0825, GADL1, STING1, ABCB5, MACC1, OR6V1, PWAR4, TICAM2, GSTK1, MALAT1, LIAT1, CASC15, LINC01194, MIR100, MIR106A, MIR106B, MIR107, MIR10A, MIR10B, MIR122, MIR125A, MIR126,
MIR132, MIR136, MIR137, MIR139, MIR140, MIR141, MIR142, MIR143, MIR144, MIR145, MIR146A, MIR148A, MIR149, MIR150, MIR152, MIR155, MIR15A, MIR15B, MIR17, MIR18A, MIR182, MIR183, MIR186, MIR191, MIR193A,
MIR195, MIR19A, MIR20A, MIR200A, MIR200B, MIR200C, MIR203A, MIR204, MIR205, MIR206, MIR21, MIR210, MIR211, MIR212, MIR214, MIR217, MIR22, MIR221, MIR222, MIR223, MIR224, MIR23A, MIR25, MIR26B, MIR27A,
MIR29A, MIR296, MIR29B1, MIR29B2, MIR301A, MIR30A, MIR30C1, MIR30C2, MIR31, MIR320A, MIR34A, MIR34B, MIR93, MIR96, MIR99A, MIR17HG, VN1R17P, ZFAS1, GPR166P, MIR133B, MIR135B, MIR148B, MIR335, MIR373, MIR375,
MIR424, MIR429, MIR449A, MIR451A, MIR410, MIR494, MIR495, MIR497, MIR499A, MIR486-1, MIR455, POU5F1P3, CRNDE, SLC12A2-DT, POU5F1P4, UCA1, CXADRP1, LGALS7B, MIR663A, MAGED4, POTEF, CCR2, HOTAIR, CD24, TMED7-TICAM2,
HOTTIP, LINC01592, LINC01672, LINC00867, CCAT1, GIMD1, MICA, NAGPA-AS1, RPL17-C18orf32, TMX2-CTNND1, KLRC4-KLRK1, COMMD3-BMI1, PCAT1, LINC00457, CASC9, LINC01416, LIPC-AS1, LINC02343, LINC02718, LINC02030, MTCO2P12, CAST, LOC110806263, H3P9, H3P8,
H3P23, H3P10

Score below 0.1, mostly text-mined (6887):
BIN1, ANG, RHOA, ARHGDIB, BAAT, FOXL2, VPS51, CASP10, CBL, CD14, CD37, CD59, CCR4, DGKA, DRD2, DUSP6, E2F3, E2F4, EDNRB, ELANE, ENO2, F10, EFEMP1, GPC1, HMGCR,
HNRNPC, HOXD13, HES1, CXCR1, IL9, ITGA6, LAMC2, MXD1, MAOA, MCM2, MSN, MSR1, MTR, NEDD4, NME2, NTRK3, OPRM1, PAM, PBX1, PIK3R2, PLAT, PRRX1, POMC, REL, RHO,
RIT1, S100A7, CX3CL1, SHH, SLC3A2, SMPD1, SPN, SRPK1, SSRP1, STAT6, TEAD1, TFF2, THBS2, TMSB4X, TYRP1, NSD2, XRCC2, SCLC1, H4C9, H4C1, H4C6, H4C12, H4C11, H4C3, H4C8,
H4C2, H4C5, H4C13, H4C14, MAD1L1, PARG, DLK1, APLN, CBFA2T2, TMSB10, HNRNPDL, SRA1, DNM1L, PTPRU, FST, HOXB13, CCT4, USP39, STAG2, WASF3, WDR5, KDM4B, PPP1R13B, BRMS1, POT1,
CHD5, SETBP1, LATS2, B3GAT1, TRIB2, FLVCR1, ASCC1, EGLN1, TRPM7, BCOR, PRMT6, QRSL1, SYBU, SPHK2, S100A14, PCDH10, CXCL16, PRDM14, NOD2, BCL11B, MRPL41, DOCK8, RASSF5, BCL2L12, BRIP1,
TSLP, FOXQ1, CTHRC1, H4C16, MSI2, SIRPA, PRIMA1, SIK1, RMDN2, DAB2IP, TIGIT, MPEG1, MIR130B, MIR192, MIR215, MIR34C, XRCC6P5, MIR340, MIR377, H4C15, MIR452, MIR409, MIR630, VTRNA2-1, CASC11,
MIR1246, LOC102723407, LOC102724971, CDR1-AS, H3P40, ACR, ACTG1, AGRP, ANGPT1, AQP1, ATP7A, BAD, CA12, CAD, CALB2, CALCR, CAMP, CD8A, CD68, CHRNA4, CHRNA5, CKS2, CLIC1, CCR6, CRMP1,
CSE1L, CSF3R, CYP2C19, DAB2, DAXX, GSDME, DNASE1, DSG3, HBEGF, DYRK1A, ELF3, EREG, ESRRA, ETS2, ETV5, FGF4, FGF13, MLANA, GNA12, TLX1, HOXA@, HOXA10, HOXB9, RBPJ, IL12A,
ITGAM, KRT7, KRT8, LDLR, LTA, LUM, MEFV, RAB8A, PC, PEG3, PER1, SLC25A3, SERPINB5, PLD1, PLEC, PPP1R1A, KLK10, RENBP, RNASE1, RORC, RPS6KA1, S100A10, SFRP2, SRSF3, SHBG,
SHMT1, STIL, SIM2, SLC12A3, SLPI, SORD, SOX11, SREBF1, SSTR2, TAP1, TBX2, TCF21, TERF1, TPO, TRAF2, TTF1, TYR, UBE2N, UNG, USP1, VTN, ZAP70, BTG2, STC2, PDE5A,
TNFSF14, FADD, TNFRSF18, ALKBH1, TIMELESS, MBD4, ARTN, CLDN6, USP14, ATG5, TP53I3, TRAF4, IKBKE, MFN2, DLEC1, NR1H4, TSPAN1, RBM5, NET1, SIGMAR1, CARM1, IGF2BP2, CD226, POLD3, MTHFD2,
KCNQ1OT1, IMMT, PIM2, TOPBP1, HPS5, PHB2, TUSC2, EPB41L3, JMJD6, MORC3, SEC14L2, PADI4, PRPF31, MYOF, SLCO1B3, TRBC1, DROSHA, OBP2A, GMNN, EGFL7, MAGEC2, TREM1, SOX18, FBLIM1, ESRP1,
STYK1, TDP1, SMYD2, PNPLA2, GOPC, SEMA6A, CCAR2, NGB, TRPV4, IFIH1, NSD1, P2RY12, STK33, BIRC7, TIPE2, SHCBP1, VASH2, PEAK1, PDGFD, HM13, MYCBPAP, KAT8, SPZ1, GLIS2, RIOX2,
STARD13, TMEM132D, ROMO1, CACUL1, ALKBH3, HOXA11-AS, KMT5A, NANOGP8, MIR130A, MIR188, MIR199A1, MIR19B1, MIR216A, MIR23B, MIR302A, MIR32, MIR33A, MIR326, MIR338, MIR378A, DUXAP9, MIR491, MIR146B, MIR503, MIR483,
SNHG6, SNHG20, MIR608, MIR744, MIR708, MIR874, SNHG16, SPRY4-IT1, LINC02605, ABCA1, ADAM8, APAF1, APOB, ARAF, ARF6, AZGP1, BCL2L1, BGLAP, BID, BST2, BTF3P11, RUNX1T1, CBR1, KRIT1, CD247,
CD86, CD79A, CDC6, CDH17, CDKN2D, CDX1, CENPA, CHD4, CRYAB, CD55, DAG1, DDT, DEFB1, DMD, EEF1A1, ERCC6, FBL, EXT1, FANCA, FANCC, FCGR1A, FHL2, FLII, FPR2, FUT1,
GATA4, GBA1, GFER, GGT1, GCLC, GNAQ, GTF2H4, GUSB, GYPA, H2AZ1, HAS2, HLA-B, IRF8, ID4, IGFBP4, ING2, INPPL1, IRF1, ITGA2, KIF2A, KRT18, LBR, LDHB, LETM1, LMO1,
LPL, MAT2A, MFGE8, NR3C2, MNAT1, MSX1, MYCL, NELL1, NFATC1, NPAS2, ROR2, PA2G4, PAH, PFN1, ABCB4, PITX1, PLA2G2A, PLOD2, SEPTIN4, PRLR, LGMN, PSEN1, RAD21, RAD51D, RAP1GDS1,
KDM5A, RBBP8, RBL2, RBP1, TRIM27, SNORD15A, ROBO1, S100A11, TSPAN31, CCL4, SDHC, SKP1, SLC2A3, SLC5A2, SLC6A8, SOX10, SPTBN1, SS18, TBX5, TCF3, TF, TGFB2, TLR1, TPM1, CRISP2,
U2AF1, UQCRFS1, VCAM1, VIPR1, WAS, WNT11, MZF1, ZNF217, FGF23, FZD1, SPARCL1, ULK1, DYRK2, OGT, KHSRP, TNFRSF14, TRIM24, PER3, MAP3K14, XPR1, NHERF2, AIM2, RGS6, HDAC4, NUAK1,
KIF14, PDCD6, HUWE1, PSME3, STUB1, NOD1, RAPGEF3, SEMA3C, PROCR, OLFM4, CXCL13, SLU7, PLK2, PGRMC1, BRD8, SDS, WWP1, PDAP1, ATF5, SMG1, PEG10, ATG4B, ARC, CRTC1, ICMT,
PATZ1, SLC39A6, SPDEF, LRIT1, GREM1, HAVCR1, STEAP1, SND1, SENP1, ERVW-1, KCNIP3, GAL, WT1-AS, ZMYND10, UBR5, TRPV2, LSR, BCL11A, PTOV1, FXYD5, NANS, RETREG1, DDIT4, PAF1, TRIM44,
PPP1R12C, BANP, TESC, WRAP53, IL17RB, RBM38, SLC39A4, DEPDC1, SULF2, MMP26, EIF5A2, TWSG1, GFOD3P, GATAD2B, MTA3, MARK4, VSIR, COP1, MPPE1, CAMKMT, GRHL2, FER1L4, MAP1LC3B, USP44, NLRC5,
ANTXR1, SNORD35B, FOXD2-AS1, SNORD14B, SNORD14C, SNORD14D, SNORD14E, EGLN2, EGLN3, TNFRSF13C, BATF2, CMPK2, BTLA, PRSS55, MED19, HEPACAM, MARCHF8, HOXA-AS2, MIR185, MIR199A2, MIR29C, MIR30D, MIR342, MIR196B, MIR381,
MIR423, MIR425, MIR4435-2HG, PRB2, NME1-NME2, SSX2B, LINC00460, MIR1247, LINC00673, CCAT2, GHET1, SIK1B, A2M, ACAT1, ACP1, ACVR1, AIF1, ALOX12, AQP3, ASCL1, ATOH1, OPN1SW, BCYRN1, CXCR5, BMP7,
CCNA2, CD33, CD79B, CDC25A, CENPF, CGA, CHD1, COL1A1, CRH, CRKL, CRY2, CRYGD, CSTA, CTBP2, CTSK, DACH1, BRINP1, DDC, DES, DHCR24, DLD, DOCK1, DOK1, DPT, DPYSL3,
ECT2, LPAR1, ELF4, MARK2, EPHA4, EPHB1, EPS8, ACSL4, FBN1, FDXR, VEGFD, FOXF1, FXN, LRRC32, GATA1, GC, GLUL, GNA11, GRB7, GSTA1, HDAC2, HMGB2, HSPA2, IGFBP1, IGFBP5,
IL12B, INPP5D, EIF3E, PDX1, IRF3, EIF6, ITPR3, KIR2DS1, KNG1, KRT17, LGALS4, LMNB1, BCAM, LYN, MB, MIF, FOXO4, MMP12, MMP17, MOS, MT1A, MTRR, NFIB, NFKBIA, CCN3,
DDR2, NR4A2, OLR1, CNTN3, PAX1, PDE4A, PFKM, PGK1, POLB, POU2F1, PRKCD, PRKCZ, PRSS3, PTPN13, PTPRJ, NECTIN1, RARRES1, RNF2, RNH1, SAI1, SCT, SDC2, SFPQ, SLC2A5, SLC6A2,
SLC6A4, SLC19A1, SLC22A1, SMN1, SMN2, SPAM1, SPOCK1, SRI, ST13, TCF7, TRB, CRIPTO3, TEP1, TGFB3, THOP1, THPO, THRB, TIMP4, TM7SF2, TRAF3, TRPC6, TYK2, WNT7A, XDH, XRCC4,
ZNF35, PCGF2, FZD5, SEMA3B, USP5, FXR1, CDR3, GEMIN2, PIK3R3, PIAS1, DENR, IRS2, EIF3H, TNFRSF25, GGH, KSR1, IER3, CCNA1, WASF1, CLDN2, RGN, SCAF11, MAPKAPK2, ADGRG1, PRDX6,
WTAP, MED12, HDAC5, PARP2, TNK2, FLOT1, PSMD14, ABCC4, DLEU1, TUBA1B, CPQ, MCRS1, CAP1, NCOA2, GLRX3, ANP32B, HEXIM1, MAP3K2, GIPC1, NEU3, ALDH1L1, NMU, PRDX3, BTG3, MLLT11,
KIF2C, GLIPR1, RIPK3, DNAJB4, CDC37, NISCH, PTENP1, COPE, CBX3, VASH1, PLA2R1, CDK19, PHF8, PHLPP1, WWC1, TARDBP, CBX5, RIGI, IBTK, NUPR1, INTS6, AATF, UBE2S, IGHV3-69-1, ICOS,
ERO1A, STOML2, KLK14, KCNK9, HSD17B7, DTL, VTA1, HDAC7, TDP2, NLK, CMPK1, ERAP1, RSF1, SPA17, MBD3, DUOX1, SYTL2, NSD3, CYP2W1, SAGE1, SMPD3, TEX11, DHX33, TIGAR, SMURF1
